Organism: Candida dubliniensis CD36
Source: Gene Ontology annotations
Aspect: molecular function
Evidence codes: IEA electronic annotation

Genes annotated directly (1):
- BCY1: enables, IEA

GO term: cAMP-dependent protein kinase regulator activity
Modulation of the activity of the enzyme cAMP-dependent protein kinase.
Identifier: GO:0008603
Synonyms: 3',5' cAMP-dependent protein kinase regulator activity; 3',5'-cAMP-dependent protein kinase regulator activity; adenosine 3',5'-cyclophosphate-dependent protein kinase regulator activity; cyclic AMP-dependent protein kinase regulator activity
Parent terms: is a protein kinase regulator activity
